15674343-Table2
Homo sapiens, Harmonizome dataset GeneSigDB Published Gene Signatures

Study: PMID:15674343
Link: http://genesigdb.org/genesigdb/signaturedetail.jsp?signatureId=15674343-Table2
Set type: PubMedID
Association: gene-PubMedID associations by PubMedID of publication reporting gene signature
Measurement: association by data aggregation

Genes (20):
- PKMYT1 (protein kinase, membrane associated tyrosine/threonine 1)
- HSPA5 (heat shock protein family A (Hsp70) member 5)
- CYP2J2 (cytochrome P450 family 2 subfamily J member 2)
- LDHB (lactate dehydrogenase B)
- RAC2 (Rac family small GTPase 2)
- FOXA1 (forkhead box A1)
- LFNG (LFNG O-fucosylpeptide 3-beta-N-acetylglucosaminyltransferase)
- CCT8 (chaperonin containing TCP1 subunit 8)
- CDK9 (cyclin dependent kinase 9)
- MBD1 (methyl-CpG binding domain protein 1)
- SERPINH1 (serpin family H member 1)
- MAX (MYC associated transcriptional regulator X)
- HOXB5 (homeobox B5)
- CDC14A (cell division cycle 14A)
- KIF23 (kinesin family member 23)
- RPL28 (ribosomal protein L28)
- WEE1 (WEE1 G2 checkpoint kinase)
- RPS3 (ribosomal protein S3)
- SMG1 (SMG1 nonsense mediated mRNA decay associated PI3K related kinase)
- CDK20 (cyclin dependent kinase 20)
